abnormal basal lamina morphology
Mus musculus, Mouse Genome Informatics, Mammalian Phenotype annotations of single-gene genotypes

any structural anomaly of the sheet of extracellular matrix characteristically situated under epithelial cells, around muscles, nerves, capillaries, and fat cells, and situated between these elements and the underlying or surrounding connective tissue

Identifier: MP:0004273
Parent terms: is a abnormal basement membrane morphology

Genes whose perturbation gives this phenotype (6):
- Crim1 (cysteine rich transmembrane BMP regulator 1): Crim1<Gt(KST264)Byg>/Crim1<Gt(KST264)Byg> PMID:19776720
- Gas2 (growth arrest specific 2): Gas2<tm1(GFP/cre/ERT2)Pzg>/Gas2<tm1(GFP/cre/ERT2)Pzg> PMID:27734842
- Lama2 (laminin, alpha 2): Lama2<dy>/Lama2<dy> PMID:18430779; Lama2<dy-7J>/Lama2<dy-7J> PMID:18430779; Lama2<dy-2J>/Lama2<dy-2J> PMID:18430779; 1 more
- Lamc2 (laminin, gamma 2): Lamc2<jeb>/Lamc2<jeb> PMID:20336083
- Pomgnt2 (protein O-linked mannose beta 1,4-N-acetylglucosaminyltransferase 2): Pomgnt2<tm1Kkat>/Pomgnt2<tm1Kkat> PMID:24256719
- Reck (reversion-inducing-cysteine-rich protein with kazal motifs): Reck<tm1Ito>/Reck<tm1Ito> PMID:11747814
